# acetylcholine receptor activity (GO:0015464)

Organism: Caenorhabditis elegans
Source: WormEnrichr library GO Molecular Function GeneRIF
Set type: genes linked to the term through PubMed papers that mention both

Genes (39):
- acr-12 (AcetylCholine Receptor)
- acr-15 (Acetylcholine receptor subunit alpha-type acr-15)
- acr-16 (Acetylcholine receptor subunit alpha-type acr-16)
- acr-2 (Acetylcholine receptor subunit beta-type acr-2)
- acr-5 (Acetylcholine receptor subunit alpha-type acr-5)
- bath-42 (BTB and MATH domain-containing protein 42)
- catp-1 (Cation-transporting P-type ATPase N-terminal domain-containing protein)
- crh-1 (CREB homolog crh-1)
- cup-4 (Acetylcholine receptor-like protein cup-4)
- daf-2 (Insulin-like receptor subunit beta;Protein kinase domain-containing protein;receptor protein-tyrosine kinase)
- dnj-17 (DnaJ homolog subfamily C member 21)
- dop-1 (Dopamine receptor 1)
- dop-2 (Dopamine receptor 2)
- dop-3 (Dopamine receptor 3)
- eat-16 (RGS domain-containing protein;Regulator of G-protein signaling 7)
- eat-2 (Neuronal acetylcholine receptor subunit eat-2)
- gar-2 (G-protein coupled receptors family 1 profile domain-containing protein;Muscarinic acetylcholine receptor gar-2)
- gar-3 (Muscarinic acetylcholine receptor gar-3)
- gbb-1 (G-protein coupled receptors family 3 profile domain-containing protein;Gamma-aminobutyric acid type B receptor subunit 1)
- grk-2 (G protein-coupled receptor kinase 2)
- gtl-2 (LSDAT_euk domain-containing protein)
- lgc-35 (Gamma-aminobutyric acid receptor subunit beta)
- lgc-46 (putative ligand-gated ion channel 46)
- madd-4 (Protein madd-4)
- mef-2 (MEF2 transcription factor homolog)
- mir-1 (ncRNA)
- nca-2 (Ion transport domain-containing protein)
- nlp-12 (Neuropeptide-Like Protein)
- ric-3 (Resistance to inhibitors of cholinesterase protein 3)
- rig-3 (Neuronal immunoglobulin domain-containing protein rig-3)
- rsbp-1 (Abi_C domain-containing protein)
- sphk-1 (Sphingosine kinase 1)
- ubc-18 (Ubiquitin-conjugating enzyme E2 ubc-18)
- unc-63 (Acetylcholine receptor subunit alpha-type unc-63)
- unc-7 (Innexin;Innexin unc-7)
- unc-73 (CRAL-TRIO domain-containing protein;DH domain-containing protein;Rho guanine nucleotide exchange factor 26;Triple functional domain protein)
- vav-1 (Protein vav;Protein vav-1)
- vig-1 (Hyaluronan/mRNA-binding protein domain-containing protein)
- wwp-1 (E3 ubiquitin-protein ligase wwp-1)
